# Fanconi Anemia

Organism: Homo sapiens
Source: Enrichr library GeDiPNet 2023
Set type: genes associated with a disease
Resource: http://gedipnet.bicnirrh.res.in/

Genes (33):
BRCA1, BRCA2, BRIP1, ERCC1, ERCC4, FANCA, FANCB, FANCC, FANCD2, FANCD2OS, FANCE, FANCF, FANCG, FANCI, FANCL, FANCM, GAS2, MAD2L2, MX1, PALB2, POC1A, POLG, RAD51, RAD51C, RFWD3,
SLX4, TNF, TRAIP, UBE2T, VRK2, XRCC2, XRCC4, ZNF276
